positive regulation of smooth muscle cell migration
Homo sapiens, miEAA, miRPathDB GO Biological process mature

microRNAs (19):
hsa-miR-1255a, hsa-miR-1255b-5p, hsa-miR-125a-5p, hsa-miR-126-3p, hsa-miR-140-5p, hsa-miR-143-3p, hsa-miR-145-5p, hsa-miR-148a-3p, hsa-miR-17-5p, hsa-miR-184, hsa-miR-205-5p, hsa-miR-206, hsa-miR-21-5p, hsa-miR-26a-5p, hsa-miR-26b-5p, hsa-miR-29a-3p, hsa-miR-29b-3p, hsa-miR-33b-5p, hsa-miR-9-5p
